GO term: mitochondrial transport
Species: Bos taurus
Database: Gene Ontology annotations
Description: Transport of substances into, out of or within a mitochondrion.
Identifier: GO:0006839
Parent terms: is a intracellular transport
Child terms with annotated genes: mitochondrion to lysosome vesicle-mediated transport (1); mitochondrial transmembrane transport (42); mitochondrial protein import pathway (33)
Aspect: biological process
Evidence codes: IBA biological aspect of ancestor; IEA electronic annotation

Genes annotated directly (3):
- SLC25A24 (solute carrier family 25 member 24): involved in, IEA
- FLVCR1 (FLVCR choline and heme transporter 1): involved in, IBA
- MTX2 (metaxin 2): involved in, IEA

Further genes annotated to more specific terms (54):
A0A3Q1MAH7, A0A3Q1N2B6, A0ABI0NSY0, ABCB10, CCS, CHCHD4, CPT2, DNAJC19, G1K1D0, GRPEL1, GRPEL2, HSPA4, HSPD1, LOC615521, MPC1, MPC1L, MPC2, MTCH2, PAM16, ROMO1, SFXN1, SFXN2, SFXN3, SFXN4, SLC25A29,
SLC25A38, SLC25A39, SLC25A40, TIMM10, TIMM10B, TIMM13, TIMM17A, TIMM17B, TIMM21, TIMM22, TIMM23, TIMM29, TIMM44, TIMM50, TIMM8A, TIMM9, TOMM20, TOMM20L, TOMM22, TOMM40, TOMM40L, TOMM7, UCP1, UCP2, UCP3,
VDAC1, VDAC2, VDAC3, VPS35
